regulation of defense response to virus by host
Mus musculus, Gene Ontology annotations

Any host process that modulates the frequency, rate, or extent of the antiviral response of a host cell or organism.

Identifier: GO:0050691
Synonyms: host regulation of antiviral response; regulation by host of antiviral response
Parent terms: is a regulation of defense response to virus
Child terms with annotated genes: positive regulation of defense response to virus by host (34); negative regulation of defense response to virus by host (3)
Aspect: biological process
Evidence codes: IDA direct assay; IEA electronic annotation; IMP mutant phenotype; ISO sequence orthology; ISS sequence or structural similarity

Genes annotated directly (10):
- Dhx9 (DExH-box helicase 9): involved in, IMP PMID:28636595
- Ifna1 (interferon alpha 1): involved in, IDA PMID:24784232
- Ifng (interferon gamma): involved in, IDA PMID:24784232
- Ifnlr1 (interferon lambda receptor 1): involved in, IEA; ISO
- Il15 (interleukin 15): acts upstream of or within, IMP PMID:10704459
- Il1b (interleukin 1 beta): involved in, IDA PMID:24784232
- Mmp12 (matrix metallopeptidase 12): involved in, IMP PMID:24784232
- Rnf216 (ring finger protein 216): involved in, ISS; IEA; ISO
- Usp17le (ubiquitin specific peptidase 17-like E): involved in, ISS
- Zc3hav1 (zinc finger CCCH type, antiviral 1): involved in, ISO

Further genes annotated to more specific terms (37):
Aim2 Ccl5 Cgas Dtx3l Eif2ak4 Ercc6 Hsp90aa1 Il12b Il12rb1 Il23a Il23r Il27 Il4 Mavs Mul1 Nt5c2 Parp9 Pbld1 Pbld2 Pml Pqbp1 Ptpn22 Pycard Rigi Selenok
Sin3a Stat1 Sting1 Tarbp2 Tomm70a Traf3ip2 Treml4 Trim44 Trim6 Zc3h12a Zdhhc1 Zdhhc11
